Organism: Homo sapiens
Source: ChEA3 tissue library, all tissues
Content: genes co-expressed with the factor in samples of this tissue

Co-expressed genes (300):
RP11-1109M24.7, LAMTOR5P1, HNRNPA3P4, ST13P13, RP3-369A17.6, DLEC1, KRT31, BICC1, FJX1, NBPF2P, PRICKLE3, PFKFB4, ADGRE3, FTH1P10, CTD-2140B24.4, ERICH3, ADGRE1, PTENP1, RBPMS, IGF2BP1, TLCD4, RP11-231P20.2, RAB27A, C9orf40, SP2,
DAXX, IFIT1, ATP5MC3, HNRNPUL2-BSCL2, LIN28B, TOP3A, MIDN, CCNL1, B4GALNT1, ZMYND19P1, MYOD1, FGD5, MGAM, TIFA, CTDSP2, FTH1P2, RNF10, CDS2, MARS1, ARHGEF40, ULK1, ZFYVE27, ARHGEF25, GLRX5, EHMT1,
HPSE, SLCO3A1, SPOPL, WIF1, USP15, AC003005.4, DNAJC19P6, KDM7A, MBD6, NFAM1, MACO1, PROCR, CDK4, USP28, SIGLEC10, ADGRA1, ZNF514, SORL1, UBE3B, ARAP1, UNC13B, ALOX15, UBQLN4, LRRC37A15P, GLIPR2,
MAST2, TACC3, RSL24D1, SENP6, OS9, SMCHD1, TMEM87B, MEOX2, NHLH2, TSC2, STK36, AKNA, DCTN2, TBC1D14, PEX6, KLF2, HYAL1, ENTPD4, CNN2, LYN, MKRN1, GTF2A1, PKDCC, ADGRE5, TFDP1,
MAP3K1, SCAND3, ZNF136, OPRK1, TNFRSF10C, EP300, IKZF1, PITX3, XPO6, SUOX, SPATA18, UBA7, CERK, RP11-447H19.3, SLC25A37, NIN, LRRK2, USB1, STK38L, CD300A, ZDHHC18, ZNF75A, PTCH1, TSPAN9, CCDC93,
POU5F1, IL16, DTX3L, SEPHS1, PBX2, RIPOR2, SSH2, ZSCAN10, IGF2R, GLT1D1, MTCO2P12, RCC2, FRAT2, NADK, NUMB, HBD, RESF1, CSF3R, PTPN18, CR1, CXCR2, CEACAM3, FLII, MMP25, FOXO4,
IGLC6, SMO, VNN2, ALPL, MCMBP, GNA13, MNDA, MXD1, PIP4K2C, MARCHF8, TREML4, SLC6A6, LTA4H, NOTCH2, FPR2, TRANK1, EDNRA, MYO1F, SPATA20P1, DYSF, NCF1B, NAMPT, EPB41, PTPRA, DOCK8,
GXYLT1P3, ARAP3, CLDN6, RP11-120K18.3, CXCR1, ADGRG3, TLR9, ABTB1, POU4F2, DNMT3B, GPC4, FAM157A, P2RY13, NBEAL2, PROK2, CSF2RB, CYP2S1, MLF2, PPIAP25, TLR6, PODXL, NIBAN1, VRTN, RBM20, VASP,
LIN28A, RBM19, PPM1A, MEST, RP11-635N19.2, FPR1, TMTC2, TEAD2, DCAF12, ZNF217, FCGR3B, PTPRC, SIX1, ATG16L2, FZD7, PIK3AP1, NPM1P14, TMEM154, CDH20, SIRPA, AC018755.18, RP11-206L10.2, SLC7A3, IL17RA, MED13L,
HIP1, ALOX5, R3HDM4, LRRK1, SMAP2, TGFB2, TLR8, RP1-229K20.5, NCF2, PHC1, TSSK4, FZD1, ZNF304, STAC3, TENT5C, FMNL1, NTN5, AQP9, SLC45A4, ACSL1, PRDM12, DHX34, MYOG, CBL, PLXNC1,
RNF149, SIGLEC5, LARGE2, TRIM71, SHMT2, ITGAX, TSC1, JAML, LITAF, CLEC4D, ABL1, CCR3, MGAT4C, TLR1, DDX60L, PREX1, ABCA7, CPZ, DCAF15, TRAPPC14, SALL2, CFLAR, ARHGEF16, KIF26A, LILRB3,
C13orf42, NOP56, SLC12A9, RP11-925D8.3, TREML2, PHF20L1, DKK2, RNF213, ARHGAP9, HES3, HOXD10, RASSF2, HOXD9, TREM1, KDM6B, ERBIN, AP3M2, GMIP, FRAT1, CSNK1G2, ARHGAP45, ADD1, CTB-133G6.1, MEFV, RNF44

Transcription factor: GLI1 (GLI family zinc finger 1)
